Organism: Homo sapiens
Source: Enrichr library Rummagene kinases
Set type: gene sets mined from supplementary tables of open-access papers
Resource: https://rummagene.com/

Genes (13):
ABCB1 ABCC1 ABCG2 AKT1 BAD BBC3 CDC20 CDK4 NDC80 PLK1 RB1 STK3 TERF1

Gene list: PMC4330945-BMRI2015-862461.nxml--Proteins Or Signaling Pathways Interact With NEK2A NEK2
Study: PMC4330945
